Organism: Homo sapiens
Source: Enrichr library ClinVar 2025
Set type: genes associated with a disease
Resource: https://www.ncbi.nlm.nih.gov/clinvar/

Genes (26):
- ANK2 (ankyrin 2)
- CACNA1C (calcium voltage-gated channel subunit alpha1 C)
- CACNA2D1 (calcium voltage-gated channel auxiliary subunit alpha2delta 1)
- CACNB2 (calcium voltage-gated channel auxiliary subunit beta 2)
- DMD (dystrophin)
- DSPP (dentin sialophosphoprotein)
- FBN1 (fibrillin 1)
- GPD1L (glycerol-3-phosphate dehydrogenase 1 like)
- HCN4 (hyperpolarization activated cyclic nucleotide gated potassium channel 4)
- KCND3 (potassium voltage-gated channel subfamily D member 3)
- KCNE3 (potassium voltage-gated channel subfamily E regulatory subunit 3)
- KCNE5 (potassium voltage-gated channel subfamily E regulatory subunit 5)
- KCNH2 (potassium voltage-gated channel subfamily H member 2)
- KCNJ8 (potassium inwardly rectifying channel subfamily J member 8)
- KCNQ1 (potassium voltage-gated channel subfamily Q member 1)
- LAMA4 (laminin subunit alpha 4)
- MYBPC3 (myosin binding protein C3)
- MYBPHL (myosin binding protein H like)
- SCN10A (sodium voltage-gated channel alpha subunit 10)
- SCN1B (sodium voltage-gated channel beta subunit 1)
- SCN3B (sodium voltage-gated channel beta subunit 3)
- SCN5A (sodium voltage-gated channel alpha subunit 5)
- SLMAP (sarcolemma associated protein)
- TGFB3 (transforming growth factor beta 3)
- TRPM4 (transient receptor potential cation channel subfamily M member 4)
- TTR (transthyretin)

Set: BRUGADA SYNDROME
